Organism: Canis lupus familiaris
Source: Gene Ontology annotations
Aspect: biological process
Evidence codes: IEA electronic annotation

Genes annotated directly (1):
- RC3H1 (ring finger and CCCH-type domains 1): involved in, IEA

Further genes annotated to more specific terms (19):
- DHX9 (DExH-box helicase 9)
- HELZ (helicase with zinc finger)
- TENT4A (terminal nucleotidyltransferase 4A)
- DHX36 (DEAH-box helicase 36)
- IGF2BP1 (insulin like growth factor 2 mRNA binding protein 1)
- TNRC6C (trinucleotide repeat containing adaptor 6C)
- AGO2 (argonaute RISC catalytic component 2)
- CNOT1 (CCR4-NOT transcription complex subunit 1)
- ZFP36L1 (ZFP36 ring finger protein like 1)
- TOB1 (transducer of ERBB2, 1)
- CSDE1 (cold shock domain containing E1)
- ZFP36 (ZFP36 ring finger protein)
- SYNCRIP (synaptotagmin binding cytoplasmic RNA interacting protein)
- TNRC6B (trinucleotide repeat containing adaptor 6B)
- TENT4B (terminal nucleotidyltransferase 4B)
- CNOT7 (CCR4-NOT transcription complex subunit 7)
- HNRNPD (heterogeneous nuclear ribonucleoprotein D)
- ZFP36L2 (ZFP36 ring finger protein like 2)
- CPEB3 (cytoplasmic polyadenylation element binding protein 3)

GO term: regulation of nuclear-transcribed mRNA catabolic process, deadenylation-dependent decay
Any process that modulates the frequency, rate or extent of nuclear-transcribed mRNA catabolic process, deadenylation-dependent decay.
Identifier: GO:1900151
Synonyms: regulation of deadenylation-dependent mRNA decay; regulation of mRNA breakdown, deadenylation-dependent decay; regulation of mRNA catabolic process, deadenylation-dependent; regulation of mRNA catabolic process, deadenylylation-dependent; regulation of mRNA catabolism, deadenylation-dependent; regulation of mRNA catabolism, deadenylylation-dependent
Parent terms: is a regulation of mRNA stability
Regulates: regulates nuclear-transcribed mRNA catabolic process, deadenylation-dependent decay
Child terms with annotated genes: negative regulation of nuclear-transcribed mRNA catabolic process, deadenylation-dependent decay (8); positive regulation of nuclear-transcribed mRNA catabolic process, deadenylation-dependent decay (12)
